# histone H3K36 demethylase activity

Organism: Aspergillus nidulans FGSC A4
Source: Gene Ontology annotations
Aspect: molecular function
Evidence codes: IBA biological aspect of ancestor; IMP mutant phenotype

Catalysis of the removal of a methyl group from a modified lysine residue at position 36 of the histone H3 protein. This is a dioxygenase reaction that is dependent on Fe(II) and 2-oxoglutarate.

Genes annotated directly (1):
- ANIA_01060 (protein kdmA): enables, IMP PMID:25712266; IBA

Further genes annotated to more specific terms (1):
jhd1

Identifier: GO:0051864
Synonyms: [histone-H3]-lysine-36 demethylase activity; histone demethylase activity (H3-K36 specific); histone H3-K36 demethylase activity; histone H3-lysine-36 demethylase activity; histone H3-methyl-lysine-36 demethylase activity; histone-lysine (H3-K36) demethylase activity
Parent terms: is a 2-oxoglutarate-dependent dioxygenase activity; is a histone H3 demethylase activity
Child terms with annotated genes: histone H3K36me/H3K36me2 demethylase activity (1)
